# TG(18:3(9Z,12Z,15Z)/22:5(7Z,10Z,13Z,16Z,19Z)/20:5(5Z,8Z,11Z,14Z,17Z))

Organism: Homo sapiens
Source: Harmonizome dataset HMDB Metabolites of Enzymes
Set type: metabolite
Association: protein-metabolite associations by manual literature curation
Measurement: association by literature curation

Genes (34):
APOA1, APOA4, APOA5, APOB, APOC3, APOE, CD36, CEL, CES1, CETP, CPT1A, CPT1B, CPT2, DGAT1, DGAT2, LIPA, LIPC, LIPE, LIPF, LIPG, LPL, MGLL, MOGAT1, MOGAT2, MOGAT3,
MTTP, P4HB, PLB1, PNLIP, PNLIPRP1, PNLIPRP2, PNPLA3, PNPLA4, SLC27A1

Link: http://www.hmdb.ca/metabolites/HMDB55340
